Organism: Homo sapiens
Source: Harmonizome dataset Pathway Commons Protein-Protein Interactions
Set type: interacting protein
Association: protein-protein associations from low-throughput or high-throughput protein-protein interaction data
Measurement: association by data aggregation

Genes (58):
AKT1, ARID1A, CASP3, CEBPE, CREBBP, FLI1, GATA2, HDAC1, HDAC3, HDAC4, HDAC5, HEY1, HSPA1B, HSPA4, HSPB1, IKZF1, LDB1, LMO2, MAPK1, MAPK3, MAPK6, MED1, MED14, MED17, NME1,
PRG2, PRKAA1, PRKAB2, RAI1, RB1, SKI, SMARCA4, SMARCB1, SMARCC1, SMARCC2, SMARCD1, SMARCE1, SP1, SPI1, SPIB, SRA1, STAT3, SUMO1, TAF7, TAL1, TAX1BP3, TCF3, TRIM25, TRIM29, UBA52,
UBC, ZBTB16, ZBTB22, ZDHHC17, ZFPM1, ZFPM2, ZNF521, ZZZ3

Gene set: GATA1
GATA binding protein 1 (globin transcription factor 1). This gene encodes a protein which belongs to the GATA family of transcription factors. The protein plays an important role in erythroid development by regulating the switch of fetal hemoglobin to adult hemoglobin. Mutations in this gene have been associated with X-linked dyserythropoietic anemia and thrombocytopenia. [provided by RefSeq, Jul 2008] (NCBI Entrez Gene Database, 2623)
Link: http://www.ncbi.nlm.nih.gov/gene/2623
